ZNF813 (zinc finger protein 813)
Homo sapiens, ChEA3 tissue library, muscle

Content: genes co-expressed with the factor in samples of this tissue

Co-expressed genes (300):
ZNF765, ZNF28, ZNF611, ZNF525, STXBP4, ZNF486, ZNF675, TTC6, PPIP5K2, SLC44A3-AS1, PUS7L, SLC28A2, ZNF826P, ZNF426, CFAP92, ZNF382, TPM3P9, CDKL5, ZFP82, SLC4A8, ZNF850, ZNF829, ZNF286B, CFAP47, IQANK1,
SIGLEC10, RP3-454G6.2, ZC3H12B, USP6NL, HSD17B2, HERC2P4, ZNF766, NME7, ZNF470, RSU1P2, TPTE, ZNF347, ZNF225, ZNF773, DNAH7, ZNF200, RP11-526A4.1, ZNF8, NAALADL2, POTEI, TCTN2, ANKRD18DP, EFHC1, DNAH14, FER,
ZNF788P, ZNF701, PTPRVP, ZNF626, DDX25, FAM231D, WHAMMP3, SMIM31, ZNF490, ANKRD18B, ZNF430, CCDC148, SYT16, ZKSCAN3, RCAN3, LINC00680, DNAJC10, KRABD5, DISP2, MMS22L, MTAP, ZNF480, GLYATL1, SLC35F4, FBXO24,
LRRC74B, DDX18, ESCO2, PRDM7, AC005281.1, MACC1, ZNF85, RP5-1063M23.3, GXYLT1P4, NAPG, CA5B, SHC4, ZNF124, PDP2, SRGAP2C, SPC25, RP5-1000K24.2, TMEM67, HTN3, ZNF761, EFCAB11, LINC02898, FAM227A, RP11-15B24.5, STPG4,
CCDC144CP, KCNJ15, RP11-749H20.3, CTD-2311M21.2, HLA-L, CFAP221, ZNF660, TPTE2P2, CRYBB2P1, SLC38A6, TBC1D32, DDHD1, RP11-153I24.5, TMPRSS11BNL, ASRGL1, ZNF549, EYS, EPPIN, TSPAN10, KCNV1, ZNF43, XRCC2, GSG1, TCAM1P, RP11-465B22.3,
CHFR, ODF2L, USP33, CECR7, KLRK1, RAD51D, RP11-680E19.1, SFT2D2, AC156455.2, TCTN1, ANKEF1, MCM9, RP11-402K9.1, SCD5, ZNF891, RP11-515E23.1, RP11-153M7.3, FAM111B, ADH4, ZDHHC15, ADGRV1, AP002962.1, XKR9, RP11-726G1.1, FRRS1L,
LRTM3, RP11-308D16.2, ZC3H14, EPS15P1, SCIN, PCDHA4, TMEM231, ZNF780A, OR7E94P, ZNF616, RSPRY1, RP11-755J8.1, MAGI2, ZNF320, ZNF562, EPB41L4A, BCAS4, FER1L5, HELB, FHAD1, HTRA4, ZBTB8B, HAUS2, MGAT4C, ZNF519,
NPFFR1, ZNF583, AC008132.13, LDHAL6CP, RPL23AP82, EFCAB6, SLCO1A2, TCAF2, CYP4F8, DCDC1, ZNF665, DPY19L2P2, CHMP1B2P, THUMPD1, PRDM5, CCDC122, INTU, RGSL1, GYG2P1, KCNMB3, XKR4, SACK1F, HYDIN, RFX4, CCDC144A,
IQCF3, NIBAN3, PGA3, RP11-47I22.4, PXYLP1, ZNF557, DNAL1, NBPF9, ZNF101, SYCP1, WTIP, LCLAT1, TMEM191C, HTN1, UGT1A1, ADGRF1, AKAP17BP, TEX9, ALG11, CATSPERB, SRD5A1, RGS13, ANKRD36BP2, SFTPB, CFAP91,
SPTLC3, DLGAP2, DZANK1, IRAK1BP1, LILRA2, GLIPR1L2, ZNF37A, ACSM3, UTS2B, UGGT2, ZNF529, SLFN12L, CFAP69, SPEF2, ZNF493, AC073065.3, SERTAD4BP, KIAA2012, CHRM5, PHLPP2, HERC2P8, ASB3, ANKRD20A3P, USH2A, CEP43,
RP11-586D19.1, ZNF37BP, KCNJ10, DNAAF1, HERC2P5, EIF4E, KLRD1, GALR1, GLRA3, ZNF714, ZNF93, SLC6A20, PACRGL, BAGE2, CNOT2, OR4A14P, CCDC30, CFAP97D1, SLC35A3, DGCR5, MED17, MOSPD2, SULT1C5P, ZNF571, WDR89,
GABRA1, FSIP2, ANKRD30B, ZNF468, CCDC144NL, LRRC57, SLC9C2, SVOPL, SMAD2, NEK5, ZNF439, PAH, CEP41, CLN5, GNRHR2, PRKAB1, PHACTR3, GRIN2B, DCC, REDIC1, ZNF431, RP11-128B16.5, LASP1NB, DNAH6, FAM221A
